# Razoxane

Organism: Homo sapiens
Source: DSigDB
Evidence: ChEMBL activity

Targets (1):
- EHMT2 (euchromatic histone lysine methyltransferase 2): Potency 2818.4 nM
